microRNA set: RPL34
Species: Homo sapiens
Database: miEAA, NPInter mature

microRNAs (5):
hsa-miR-888-3p, hsa-miR-616-3p, hsa-miR-373-3p, hsa-miR-331-3p, hsa-miR-561-3p
